negative regulation of nervous system development
Drosophila melanogaster, Gene Ontology annotations

Any process that stops, prevents, or reduces the frequency, rate or extent of nervous system development, the origin and formation of nervous tissue.

Identifier: GO:0051961
Synonyms: down regulation of nervous system development; down-regulation of nervous system development; downregulation of nervous system development
Parent terms: is a negative regulation of developmental process; is a negative regulation of multicellular organismal process; is a regulation of nervous system development
Regulates: negatively regulates nervous system development
Child terms with annotated genes: negative regulation of neurogenesis (41); negative regulation of synapse assembly (46)
Aspect: biological process
Evidence codes: IEA electronic annotation

Genes annotated directly (1):
- Fsn (F-box synaptic protein): involved in, IEA

Further genes annotated to more specific terms (85):
- Abl (Abl tyrosine kinase)
- ago (archipelago)
- Akt (Akt kinase)
- ana (anachronism)
- aos (argos)
- Bap60 (Brahma associated protein 60kD)
- bif (bifocal)
- brat (brain tumor)
- brm (brahma)
- btl (breathless)
- CadN (Cadherin-N)
- Cip4 (Cdc42-interacting protein 4)
- Csk (C-terminal Src kinase)
- Ctr9 (Ctr9)
- Dad (Daughters against dpp)
- dbo (diablo)
- ed (echinoid)
- ena (enabled)
- erm (earmuff)
- ewg (erect wing)
- Fak (Focal adhesion kinase)
- Fmr1 (Fragile X messenger ribonucleoprotein 1)
- Galphao (G protein alpha subunit o)
- gig (gigas)
- HDAC1 (Histone deacetylase 1)
- HDAC3 (Histone deacetylase 3)
- heca (headcase)
- hiw (highwire)
- hpo (hippo)
- Itgbn (Integrin betanu subunit)
- kibra (kibra)
- l(2)gl (lethal (2) giant larvae)
- LanA (Laminin A)
- Liprin-gamma (Liprin-gamma)
- Lrrk (Leucine-rich repeat kinase)
- MAGE (MAGE)
- Mer (Merlin)
- mir-124 (mir-124 stem loop)
- mir-279 (mir-279 stem loop)
- mir-8 (mir-8 stem loop)
- Mob2 (Mob2)
- Mob4 (MOB kinase activator 4)
- mor (moira)
- mr (morula)
- mts (microtubule star)
- N (Notch)
- nanos (nanos)
- Nf1 (Neurofibromin 1)
- Ntan1 (N-terminal amidohydrolase 1)
- numb (numb)
- nwk (nervous wreck)
- Octbeta1R (Octopamine beta1 receptor)
- osa (osa)
- Patr-1 (Protein associated with topo II related - 1)
- plum (plum)
- polo (polo)
- pros (prospero)
- Rae1 (Rae1)
- raptor (raptor)
- Rchy1 (Ring finger and CHY zinc finger domain containing 1)
- scb (scab)
- sd (scalloped)
- sgg (shaggy)
- SkpA (SKP1-related A)
- slmb (supernumerary limbs)
- Snr1 (Snf5-related 1)
- spartin (spartin)
- spas (spastin)
- spict (spichthyin)
- Spn (Spinophilin)
- Src42A (Src oncogene at 42A)
- Src64B (Src oncogene at 64B)
- Srpk79D (Serine-arginine protein kinase at 79D)
- stj (straightjacket)
- Strip (Striatin interacting protein)
- Syp (Syncrip)
- Tao (Tao)
- tap (target of Poxn)
- TBPH (TAR DNA-binding protein-43 homolog)
- tws (twins)
- Ube3a (Ubiquitin protein ligase E3A)
- unc-104 (uncoordinated-104)
- WASp (WASp)
- wts (warts)
- Ythdf (YTH N6-methyladenosine RNA binding protein)
